Set: IL17F
Species: Homo sapiens
Database: Harmonizome dataset Pathway Commons Protein-Protein Interactions
Description: interleukin 17F. The protein encoded by this gene is a cytokine that shares sequence similarity with IL17. This cytokine is expressed by activated T cells, and has been shown to stimulate the production of several other cytokines, including IL6, IL8, and CSF2/GM_CSF. This cytokine is also found to inhibit the angiogenesis of endothelial cells and induce endothelial cells to produce IL2, TGFB1/TGFB, and monocyte chemoattractant protein-1. [provided by RefSeq, Jul 2008] (NCBI Entrez Gene Database, 112744)
Link: http://www.ncbi.nlm.nih.gov/gene/112744
Set type: interacting protein
Association: protein-protein associations from low-throughput or high-throughput protein-protein interaction data
Measurement: association by data aggregation

Genes (9):
IRS1, PIK3CB, SLA2, IRS2, SHC1, SOS1, SOS2, JAK3, PIK3CA
